GO term: transcriptional start site selection at RNA polymerase II promoter
Species: Rattus norvegicus
Database: Gene Ontology annotations
Description: Any process involved in the selection of the specific location within the template strand of an RNA polymerase II promoter for hybridization of the cognate ribonucleotides and formation of first phosphodiester bond within the nascent transcript.
Identifier: GO:0001174
Parent terms: is a DNA-templated transcriptional start site selection; part of transcription initiation at RNA polymerase II promoter
Aspect: biological process
Evidence codes: IBA biological aspect of ancestor; IEA electronic annotation; ISO sequence orthology; ISS sequence or structural similarity

Genes annotated directly (1):
- Gtf2b (general transcription factor IIB): involved in, ISS; IBA; IEA; ISO
